PHA-665752
Homo sapiens, DSigDB

Evidence: text mining of abstracts

Genes named with it (6):
- EGFR (epidermal growth factor receptor): PMID 20500904, 24615768, 23066446, 21266357, 19804422, 19804422
- MET (MET proto-oncogene, receptor tyrosine kinase): PMID 23820058, 20841479, 20500904, 21847116, 24802404, 22820099
- IL6 (interleukin 6): PMID 23820058, 20015003, 20015003, 21847116, 20946682, 22820099
- RASGRF1 (Ras protein specific guanine nucleotide releasing factor 1): PMID 20603611, 20015003, 21847116, 24802404, 20438519, 24100611
- DDR2 (discoidin domain receptor tyrosine kinase 2): PMID 20841479, 20500904, 20406949, 23624790, 23598276
- TFE3 (transcription factor binding to IGHM enhancer 3): PMID 20015003, 20946682, 22820099, 20438519, 23624790, 23066446
